Organism: Mus musculus
Source: miEAA, GO Annotations indirect mature

microRNAs (11):
- mmu-miR-342-3p
- mmu-miR-3059-5p
- mmu-miR-20a-5p
- mmu-miR-214-3p
- mmu-miR-335-3p
- mmu-miR-223-3p
- mmu-miR-3105-5p
- mmu-miR-425-5p
- mmu-miR-26a-5p
- mmu-miR-149-5p
- mmu-miR-377-3p

microRNA set: C-terminal protein lipidation (GO:0006501)
